Organism: Homo sapiens
Source: miEAA, NPInter mature

microRNAs (57):
- hsa-miR-409-3p
- hsa-miR-578
- hsa-miR-520f-3p
- hsa-miR-3681-3p
- hsa-miR-3133
- hsa-miR-423-5p
- hsa-miR-370-3p
- hsa-miR-758-3p
- hsa-miR-422a
- hsa-miR-5195-3p
- hsa-miR-320c
- hsa-miR-184
- hsa-miR-28-3p
- hsa-miR-193b-3p
- hsa-miR-3198
- hsa-miR-320d
- hsa-miR-3118
- hsa-miR-493-3p
- hsa-miR-378f
- hsa-miR-432-3p
- hsa-miR-30b-3p
- hsa-miR-542-3p
- hsa-miR-520c-3p
- hsa-miR-147b-3p
- hsa-miR-3184-3p
- hsa-miR-665
- hsa-miR-378b
- hsa-miR-122-3p
- hsa-miR-378c
- hsa-miR-548d-3p
- hsa-miR-378a-5p
- hsa-miR-561-3p
- hsa-miR-30d-3p
- hsa-miR-27b-3p
- hsa-miR-885-3p
- hsa-miR-378e
- hsa-miR-145-3p
- hsa-miR-342-3p
- hsa-miR-136-3p
- hsa-miR-320b
- hsa-miR-328-3p
- hsa-miR-33a-3p
- hsa-miR-378i
- hsa-miR-877-3p
- hsa-miR-4429
- hsa-miR-6893-3p
- hsa-miR-4309
- hsa-miR-3148
- hsa-miR-3163
- hsa-miR-3182
- hsa-miR-378h
- hsa-miR-30e-3p
- hsa-miR-574-3p
- hsa-miR-339-5p
- hsa-miR-216a-3p
- hsa-miR-214-5p
- hsa-miR-378d

microRNA set: LMNB2
